Phenotype: resistance to chemicals: increased (curcumin)
Species: Saccharomyces cerevisiae S288C
Database: Saccharomyces Genome Database phenotype annotations
Parent terms: is a resistance to chemicals: increased

Genes whose perturbation gives this phenotype (2):
- TUP1 (chromatin-silencing transcriptional regulator TUP1): null, classical genetics PMID:35123133
- CYC8 (transcription regulator CYC8): null, classical genetics PMID:35123133
